multivesicular body, internal vesicle lumen
Macaca mulatta, Gene Ontology annotations

The volume enclosed by the membrane of the multivesicular body internal vesicle.

Identifier: GO:0097489
Parent terms: is a vesicle lumen; is a endosomal intralumenal vesicle lumen; part of multivesicular body, internal vesicle
Aspect: cellular component
Evidence codes: IEA electronic annotation

Genes annotated directly (1):
- EGFR (epidermal growth factor receptor): located in, IEA
